# PE(20:2(11Z,14Z)/24:1(15Z))

Organism: Homo sapiens
Source: Harmonizome dataset HMDB Metabolites of Enzymes
Set type: metabolite
Association: protein-metabolite associations by manual literature curation
Measurement: association by literature curation

Genes (42):
ATP10A, PLD1, PISD, PLSCR3, PLA2G6, ATP11C, ATP8A1, PEBP4, ATP8A2, PLA2G12B, ATP8B1, PLA2G2D, PEBP1, ABHD4, PLA2G4A, PLTP, PLSCR2, ATP8B4, PEMT, ATP11B, PLA2G2E, PLSCR4, ATP8B3, PLD3, ATP10B,
CEPT1, NAPEPLD, PLD2, ATP11A, ATP9A, PLSCR5, PLA2G4B, PLA2G5, ATP10D, PLA2G1B, SELENOI, PLA2G10, PLD4, PLSCR1, PLA2G3, PLA2G2F, ATP8B2

Link: http://www.hmdb.ca/metabolites/HMDB09311
